Intestinal maltase-glucoamylase (MGAM)
Therapeutic Target Database, successful target

Gene: MGAM
Synonyms: MGAM
Class: Glycosylase
Function: May serve as an alternate pathway for starch digestion when luminal alpha-amylase activity is reduced because of immaturity or malnutrition. May play a unique role in the digestion of malted dietary oligosaccharides used in food manufacturing.

Drugs by highest clinical status
Approved: Voglibose (inhibitor); Acarbose (modulator); Miglitol (inhibitor); Rh-alphaglucosidase (modulator)
Phase 3: Alpha-glucosidase (modulator); Deoxynojirimycin (inhibitor)
Phase 2: PAZ-320 (modulator); SC-49483 (inhibitor)
Phase 1/2: Celgosivir (modulator); Maltose (inhibitor); SALACINOL (inhibitor)
Terminated: A-76202M (modulator)
Investigative: PONKORANOL (inhibitor); KOTALANOL (inhibitor); 1,4-dideoxy-1,4-imino-D-arabinito (inhibitor); 4'-(p-toluenesulfonamide)-3,4-dihydroxy chalcone (inhibitor); 2,5-Dideoxy-2,5-imino-D-mannitol (inhibitor); 2-Cyclopentylaminomethyl-pyrrolidine-3,4-diol (inhibitor); Imino sugars (modulator); 3-(4-(4-hydroxyphenyl)phthalazin-1-ylamino)phenol (inhibitor); BMN-103 (modulator); De-O-sulfonated kotalanol (inhibitor); 2-Aminomethyl-pyrrolidine-3,4-diol (inhibitor); GSC-1 (inhibitor); Double Oxidized Cysteine (inhibitor); Nicotinamide-Adenine-Dinucleotide (inhibitor)
